# protein stabilization (GO:0050821)

Organism: Saccharomyces cerevisiae
Source: YeastEnrichr library GO Biological Process 2018
Set type: genes annotated to a Gene Ontology biological process

Genes (10):
HSP78 CDC37 ICP55 SOD1 ARG82 PEX19 HSP60 SGT1 ZIM17 OCT1
